Gene list: Mamastrovirus 1 capsid precursor protein
Species: Homo sapiens
Database: Enrichr library Virus-Host PPI P-HIPSTer 2020
Set type: human proteins that interact, or are predicted to interact, with a virus or viral protein
Resource: http://phipster.org/

Genes (13):
CDK2 GRB2 NPM1 SFN SRC TERF1 TERF2 YWHAB YWHAE YWHAG YWHAH YWHAQ YWHAZ
